GO term: CDP-diacylglycerol-inositol 3-phosphatidyltransferase activity
Species: Mus musculus
Database: Gene Ontology annotations
Description: Catalysis of the reaction: myo-inositol + CDP-diacylglycerol = 1-phosphatidyl-1D-myo-inositol + CMP + H+.
Identifier: GO:0003881
Synonyms: phosphatidylinositol synthase activity
Parent terms: is a CDP-alcohol phosphatidyltransferase activity
Aspect: molecular function
Evidence codes: IBA biological aspect of ancestor; IEA electronic annotation; ISO sequence orthology; ISS sequence or structural similarity

Genes annotated directly (1):
- Cdipt (CDP-diacylglycerol--inositol 3-phosphatidyltransferase): enables, IEA; ISS; IBA; ISO
